# positive regulation of heart rate by epinephrine (GO:0003065)

Organism: Homo sapiens
Source: miEAA, GO Annotations indirect mature

microRNAs (21):
- hsa-miR-1-3p
- hsa-miR-6071
- hsa-miR-124-3p
- hsa-miR-3174
- hsa-miR-3685
- hsa-miR-892a
- hsa-miR-155-3p
- hsa-miR-145-3p
- hsa-miR-10b-5p
- hsa-miR-3605-5p
- hsa-miR-497-5p
- hsa-miR-6825-3p
- hsa-miR-6831-3p
- hsa-miR-1185-5p
- hsa-miR-6761-3p
- hsa-miR-34a-5p
- hsa-miR-8064
- hsa-miR-133a-3p
- hsa-miR-6828-3p
- hsa-miR-21-5p
- hsa-miR-3679-5p
